Organism: Homo sapiens
Source: TransmiR v3, ChIP-seq

Level 1: binding at a predicted promoter (11):
hsa-mir-3648-2 hsa-mir-497 hsa-mir-7-3 hsa-mir-4530 hsa-mir-10396a hsa-mir-12136 hsa-mir-6784 hsa-mir-6799 hsa-mir-5087 hsa-mir-195 hsa-mir-4738

Level 2: binding at a promoter supported by high-throughput data (16):
- hsa-mir-1273c
- hsa-mir-1288
- hsa-mir-186
- hsa-mir-3192
- hsa-mir-3655
- hsa-mir-4295
- hsa-mir-4485
- hsa-mir-4727
- hsa-mir-648
- hsa-mir-6755
- hsa-mir-6766
- hsa-mir-6769a
- hsa-mir-6834
- hsa-mir-6873
- hsa-mir-6877
- hsa-mir-6884

Transcription factor: C17orf49 (BPTF associated chromatin complex component 1)
